Organism: Homo sapiens
Source: Harmonizome dataset GeneSigDB Published Gene Signatures
Set type: PubMedID
Association: gene-PubMedID associations by PubMedID of publication reporting gene signature
Measurement: association by data aggregation

Genes (42):
- SCEL (sciellin)
- FOXO1 (forkhead box O1)
- DNAJC12 (DnaJ heat shock protein family (Hsp40) member C12)
- NME7 (NME/NM23 family member 7)
- TENT5A (terminal nucleotidyltransferase 5A)
- GPHRB (golgi pH regulator B)
- NDEL1 (nudE neurodevelopment protein 1 like 1)
- TIMM17A (translocase of inner mitochondrial membrane 17A)
- HGD (homogentisate 1,2-dioxygenase)
- THOC2 (THO complex subunit 2)
- ARL1 (ARF like GTPase 1)
- AHI1 (Abelson helper integration site 1)
- TRIM2 (tripartite motif containing 2)
- RPN2 (ribophorin II)
- ITM2A (integral membrane protein 2A)
- SLC18A1 (solute carrier family 18 member A1)
- WDHD1 (WD repeat and HMG-box DNA binding protein 1)
- SRP72 (signal recognition particle 72)
- PSMC2 (proteasome 26S subunit, ATPase 2)
- COPS8 (COP9 signalosome subunit 8)
- METTL9 (methyltransferase 9, His-X-His N1(pi)-histidine)
- YIPF1 (Yip1 domain family member 1)
- SNU13 (small nuclear ribonucleoprotein 13)
- KDELR3 (KDEL endoplasmic reticulum protein retention receptor 3)
- POLD3 (DNA polymerase delta 3, accessory subunit)
- YIPF6 (Yip1 domain family member 6)
- CIAO1 (cytosolic iron-sulfur assembly component 1)
- PDHB (pyruvate dehydrogenase E1 subunit beta)
- UGGT1 (UDP-glucose glycoprotein glucosyltransferase 1)
- SAR1A (secretion associated Ras related GTPase 1A)
- PWP1 (PWP1 homolog, endonuclein)
- CNPY2 (canopy FGF signaling regulator 2)
- SEC62 (SEC62 preprotein translocation factor)
- XPNPEP1 (X-prolyl aminopeptidase 1)
- SLCO4A1 (solute carrier organic anion transporter family member 4A1)
- EXT2 (exostosin glycosyltransferase 2)
- SULT1C2 (sulfotransferase family 1C member 2)
- GPR171 (G protein-coupled receptor 171)
- ANXA2 (annexin A2)
- ANG (angiogenin)
- ERGIC2 (ERGIC and golgi 2)
- CFH (complement factor H)

Gene list: 17043639-Table4
Study: PMID:17043639
Link: http://genesigdb.org/genesigdb/signaturedetail.jsp?signatureId=17043639-Table4
